endosome to lysosome transport
Dictyostelium discoideum, Gene Ontology annotations

The directed movement of substances from endosomes to lysosomes.

Identifier: GO:0008333
Parent terms: is a lysosomal transport; is a vesicle-mediated transport
Child terms with annotated genes: endosome to lysosome transport via multivesicular body sorting pathway (1)
Aspect: biological process
Evidence codes: IDA direct assay; IEP expression pattern; IMP mutant phenotype; ISS sequence or structural similarity

Genes annotated directly (6):
- apm3 (clathrin-adaptor medium chain AP-3): acts upstream of or within, IMP PMID:18194410
- syn7A (syntaxin 7): involved in, IDA PMID:12175335
- syn8A (syntaxin 8): involved in, IDA PMID:12175335
- vamp7A (longin domain-containing protein): involved in, IEP PMID:12175335; ISS PMID:10888671
- vamp7B (longin domain-containing protein): involved in, ISS PMID:12175335
- vps32 (SNF7 family protein): involved in, IMP PMID:15708561

Further genes annotated to more specific terms (1):
prpf4B
